Organism: Homo sapiens
Source: Human Phenotype Ontology gene annotations

Genes with this phenotype in their diseases (109):
- RTTN (rotatin): Microcephalic cortical malformations-short stature due to RTTN deficiency (ORPHA:468631, occasional)
- MAU2 (MAU2 sister chromatid cohesion factor): Cornelia de Lange syndrome 7 (OMIM:621570, 1/1)
- TRPV4 (transient receptor potential cation channel subfamily V member 4): autosomal dominant distal hereditary motor neuronopathy 8 (OMIM:600175)
- SCYL2 (SCY1 like pseudokinase 2): Neurogenic arthrogryposis multiplex congenita (ORPHA:1143, frequent)
- MAP3K20 (mitogen-activated protein kinase kinase kinase 20): Congenital fiber-type disproportion myopathy (ORPHA:2020, occasional)
- TELO2 (telomere maintenance 2): TELO2-related intellectual disability-neurodevelopmental disorder (ORPHA:488642, occasional)
- RNU4ATAC (RNA, U4atac small nuclear): microcephalic osteodysplastic primordial dwarfism type I (OMIM:210710)
- FLNA (filamin A): frontometaphyseal dysplasia 1 (OMIM:305620)
- ATP6V1E1 (ATPase H+ transporting V1 subunit E1): autosomal recessive cutis laxa type 2C (OMIM:617402)
- PSAT1 (phosphoserine aminotransferase 1): Phosphoserine aminotransferase deficiency, infantile/juvenile form (ORPHA:284417, occasional)
- NT5C2 (5'-nucleotidase, cytosolic II): Autosomal recessive spastic paraplegia type 45 (ORPHA:320396, very frequent)
- PIGA (phosphatidylinositol glycan anchor biosynthesis class A): multiple congenital anomalies-hypotonia-seizures syndrome 2 (OMIM:300868, 1/2)
- HS2ST1 (heparan sulfate 2-O-sulfotransferase 1): neurofacioskeletal syndrome with or without renal agenesis (OMIM:619194, 2/4)
- NEDD4L (NEDD4 like E3 ubiquitin protein ligase): periventricular nodular heterotopia 7 (OMIM:617201, 1/7)
- SNAP25 (synaptosome associated protein 25): congenital myasthenic syndrome 18 (OMIM:616330, 1/1)
- LGI4 (leucine rich repeat LGI family member 4): arthrogryposis multiplex congenita 1, neurogenic, with myelin defect (OMIM:617468, 5/5)
- PIEZO2 (piezo type mechanosensitive ion channel component 2): Gordon syndrome (OMIM:114300)
- PTH1R (parathyroid hormone 1 receptor): metaphyseal chondrodysplasia, Jansen type (OMIM:156400)
- MYH3 (myosin heavy chain 3): Freeman-Sheldon syndrome (OMIM:193700, 7/27); contractures, pterygia, and spondylocarpotarsal fusion syndrome 1A (OMIM:178110, 7/10)
- GMPPB (GDP-mannose pyrophosphorylase B): Congenital myasthenic syndrome with glycosylation defect (ORPHA:353327, occasional)
- CPT2 (carnitine palmitoyltransferase 2): carnitine palmitoyl transferase II deficiency, neonatal form (OMIM:608836)
- PTDSS1 (phosphatidylserine synthase 1): Lenz-Majewski hyperostotic dwarfism (OMIM:151050)
- PSTPIP1 (proline-serine-threonine phosphatase interacting protein 1): pyogenic arthritis-pyoderma gangrenosum-acne syndrome (OMIM:604416, 1/1)
- FHL1 (four and a half LIM domains 1): X-Linked Scapuloperoneal Muscular Dystrophy (OMIM:300695, 1/14)
- COL6A2 (collagen type VI alpha 2 chain): Ullrich congenital muscular dystrophy (ORPHA:75840, frequent)
- SELENON (selenoprotein N): Congenital fiber-type disproportion myopathy (ORPHA:2020, occasional)
- DDR2 (discoidin domain receptor tyrosine kinase 2): spondyloepimetaphyseal dysplasia-short limb-abnormal calcification syndrome (OMIM:271665)
- C19orf12 (chromosome 19 open reading frame 12): hereditary spastic paraplegia 43 (OMIM:615043)
- FBN1 (fibrillin 1): stiff skin syndrome (OMIM:184900, 7/8)
- LIFR (LIF receptor subunit alpha): Stüve-Wiedemann syndrome 1 (OMIM:601559); Stüve-Wiedemann syndrome (ORPHA:3206, frequent)
- CHRNG (cholinergic receptor nicotinic gamma subunit): autosomal recessive multiple pterygium syndrome (OMIM:265000, 3/3)
- SLC18A3 (solute carrier family 18 member A3): congenital myasthenic syndrome 21 (OMIM:617239, 1/2)
- PIK3R2 (phosphoinositide-3-kinase regulatory subunit 2): megalencephaly-polymicrogyria-polydactyly-hydrocephalus syndrome 1 (OMIM:603387)
- BAG3 (BAG cochaperone 3): myofibrillar myopathy 6 (OMIM:612954)
- ITGA7 (integrin subunit alpha 7): Congenital fiber-type disproportion myopathy (ORPHA:2020, occasional)
- ERCC1 (ERCC excision repair 1, endonuclease non-catalytic subunit): cerebrooculofacioskeletal syndrome 4 (OMIM:610758, 1/1)
- NALCN (sodium leak channel, non-selective): congenital contractures of the limbs and face, hypotonia, and developmental delay (OMIM:616266, 9/14)
- SDHB (succinate dehydrogenase complex iron sulfur subunit B): Isolated succinate-CoQ reductase deficiency (ORPHA:3208, occasional)
- SLC6A11 (solute carrier family 6 member 11): Proximal 3p25.3 microdeletion syndrome (ORPHA:435638, occasional)
- GLI3 (GLI family zinc finger 3): Isolated tibial hemimelia (ORPHA:93322, frequent)
- SLC39A8 (solute carrier family 39 member 8): SLC39A8-CDG (ORPHA:468699, occasional)
- COG8 (component of oligomeric golgi complex 8): COG8-congenital disorder of glycosylation (OMIM:611182, 1/4)
- KY (kyphoscoliosis peptidase): Kyphoscoliosis-lateral tongue atrophy-hereditary spastic paraplegia syndrome (ORPHA:496689, occasional)
- DHX16 (DEAH-box helicase 16): neuromuscular disease and ocular or auditory anomalies with or without seizures (OMIM:618733, 1/4)
- FDFT1 (farnesyl-diphosphate farnesyltransferase 1): squalene synthase deficiency (OMIM:618156, 2/3)
- DPAGT1 (dolichyl-phosphate N-acetylglucosaminephosphotransferase 1): Congenital myasthenic syndrome with glycosylation defect (ORPHA:353327, occasional)
- TPM2 (tropomyosin 2): Congenital fiber-type disproportion myopathy (ORPHA:2020, occasional); arthrogryposis, distal, type 1A (OMIM:108120)
- COL25A1 (collagen type XXV alpha 1 chain): Neurogenic arthrogryposis multiplex congenita (ORPHA:1143, frequent)
- CNTNAP1 (contactin associated protein 1): lethal congenital contracture syndrome 7 (OMIM:616286)
- SIK3 (SIK family kinase 3): spondyloepimetaphyseal dysplasia, Krakow type (OMIM:618162, 2/2)
- TAF4 (TATA-box binding protein associated factor 4): intellectual developmental disorder, autosomal dominant 73 (OMIM:620450, 1/1)
- GNPTAB (N-acetylglucosamine-1-phosphate transferase subunits alpha and beta): Mucolipidosis type II (ORPHA:576, occasional); mucolipidosis type III, alpha/beta (OMIM:252600, 1/1)
- KAT6B (lysine acetyltransferase 6B): genitopatellar syndrome (OMIM:606170); Genitopatellar syndrome (ORPHA:85201, very frequent)
- GJB6 (gap junction protein beta 6): KID syndrome (ORPHA:477, very rare)
- GFPT1 (glutamine--fructose-6-phosphate transaminase 1): Congenital myasthenic syndrome with glycosylation defect (ORPHA:353327, occasional)
- DPM1 (dolichyl-phosphate mannosyltransferase subunit 1, catalytic): congenital disorder of glycosylation type 1E (OMIM:608799); DPM1-CDG (ORPHA:79322, occasional)
- COL6A1 (collagen type VI alpha 1 chain): Ullrich congenital muscular dystrophy (ORPHA:75840, frequent)
- RPL10 (ribosomal protein L10): X-linked microcephaly-growth retardation-prognathism-cryptorchidism syndrome (ORPHA:435938, frequent)
- TPM3 (tropomyosin 3): Congenital fiber-type disproportion myopathy (ORPHA:2020, occasional)
- MYL1 (myosin light chain 1): congenital myopathy with reduced type 2 muscle fibers (OMIM:618414, 1/2)
- NFATC2 (nuclear factor of activated T cells 2): joint contractures, osteochondromas, and B-cell lymphoma (OMIM:620232, 1/1)
- PI4KA (phosphatidylinositol 4-kinase alpha): hereditary spastic paraplegia 84 (OMIM:619621, 1/2); polymicrogyria, perisylvian, with cerebellar hypoplasia and arthrogryposis (OMIM:616531, 2/3); Gastrointestinal Defects and Immunodeficiency Syndrome 2 (OMIM:619708, 2/14)
- SRD5A3 (steroid 5 alpha-reductase 3): Kahrizi syndrome (OMIM:612713, 3/3)
- ALG2 (ALG2 alpha-1,3/1,6-mannosyltransferase): Congenital myasthenic syndrome with glycosylation defect (ORPHA:353327, occasional); congenital myasthenic syndrome 14 (OMIM:616228, 3/5)
- JAG2 (jagged canonical Notch ligand 2): muscular dystrophy, limb-girdle, autosomal recessive 27 (OMIM:619566, 4/23)
- SLC6A1 (solute carrier family 6 member 1): Proximal 3p25.3 microdeletion syndrome (ORPHA:435638, occasional)
- MEGF8 (multiple EGF like domains 8): MEGF8-related Carpenter syndrome (OMIM:614976, 1/5)
- PIGY (phosphatidylinositol glycan anchor biosynthesis class Y): hyperphosphatasia with impaired intellectual development syndrome 6 (OMIM:616809, 1/2)
- LMX1B (LIM homeobox transcription factor 1 beta): Nail-patella syndrome (ORPHA:2614, occasional)
- MYO9A (myosin IXA): myasthenic syndrome, congenital, 24, presynaptic (OMIM:618198, 1/1)
- DONSON (DNA replication fork stabilization factor DONSON): Meier-Gorlin syndrome 10 (OMIM:621528, 1/1)
- ERLIN1 (ER lipid raft associated 1): Autosomal recessive spastic paraplegia type 62 (ORPHA:401785, occasional)
- SCARF2 (scavenger receptor class F member 2): van den Ende-Gupta syndrome (OMIM:600920)
- UFC1 (ubiquitin-fold modifier conjugating enzyme 1): neurodevelopmental disorder with spasticity and poor growth (OMIM:618076, 1/8)
- GJB2 (gap junction protein beta 2): KID syndrome (ORPHA:477, very rare); autosomal dominant keratitis-ichthyosis-hearing loss syndrome (OMIM:148210)
- MYL11 (myosin light chain 11): arthrogryposis, distal, type 1C (OMIM:619110, 6/15)
- COL12A1 (collagen type XII alpha 1 chain): Ullrich congenital muscular dystrophy (ORPHA:75840, frequent); Myopathic Ehlers-Danlos syndrome (ORPHA:536516, occasional)
- TGFB2 (transforming growth factor beta 2): Camurati-Engelmann disease 2 (OMIM:606631)
- MYL2 (myosin light chain 2): Congenital fiber-type disproportion myopathy (ORPHA:2020, occasional)
- HACD1 (3-hydroxyacyl-CoA dehydratase 1): Congenital fiber-type disproportion myopathy (ORPHA:2020, occasional)
- ACTA1 (actin alpha 1, skeletal muscle): Congenital fiber-type disproportion myopathy (ORPHA:2020, occasional)
- GNB2 (G protein subunit beta 2): neurodevelopmental disorder with hypotonia and dysmorphic facies (OMIM:619503, 1/1)
- ALG14 (ALG14 UDP-N-acetylglucosaminyltransferase subunit): Congenital myasthenic syndrome with glycosylation defect (ORPHA:353327, occasional)
- SDHA (succinate dehydrogenase complex flavoprotein subunit A): Isolated succinate-CoQ reductase deficiency (ORPHA:3208, occasional)
- PLOD2 (procollagen-lysine,2-oxoglutarate 5-dioxygenase 2): Bruck syndrome 2 (OMIM:609220)
- DMD (dystrophin): Duchenne muscular dystrophy (OMIM:310200, 1/1)
- SDHAF1 (succinate dehydrogenase complex assembly factor 1): Isolated succinate-CoQ reductase deficiency (ORPHA:3208, occasional)
- ERGIC1 (endoplasmic reticulum-golgi intermediate compartment 1): Neurogenic arthrogryposis multiplex congenita (ORPHA:1143, frequent)
- EMD (emerin): Emery-Dreifuss muscular dystrophy 1, X-linked (OMIM:310300, 1/1)
- ZBTB20 (zinc finger and BTB domain containing 20): Primrose syndrome (OMIM:259050)
- SLC25A46 (solute carrier family 25 member 46): pontocerebellar hypoplasia, type 1E (OMIM:619303, 1/4)
- COL6A3 (collagen type VI alpha 3 chain): Ullrich congenital muscular dystrophy (ORPHA:75840, frequent)
- TRIM2 (tripartite motif containing 2): Charcot-Marie-Tooth disease type 2R (OMIM:615490)
- FKBP10 (FKBP prolyl isomerase 10): Bruck syndrome 1 (OMIM:259450, 2/2)
- LBR (lamin B receptor): regressive spondylometaphyseal dysplasia (OMIM:618019, 1/1)
- ADAMTS15 (ADAM metallopeptidase with thrombospondin type 1 motif 15): arthrogryposis, distal, type 12 (OMIM:620545, 4/5)
- FBN2 (fibrillin 2): congenital contractural arachnodactyly (OMIM:121050, 1/1)
- SYT2 (synaptotagmin 2): myasthenic syndrome, congenital, 7B, presynaptic, autosomal recessive (OMIM:619461, 4/7)
- ESCO2 (establishment of sister chromatid cohesion N-acetyltransferase 2): Roberts syndrome (ORPHA:3103, occasional); Roberts-SC phocomelia syndrome (OMIM:268300)
- BICD2 (BICD cargo adaptor 2): autosomal dominant childhood-onset proximal spinal muscular atrophy with contractures (OMIM:615290, 3/18)
- UBA1 (ubiquitin like modifier activating enzyme 1): Infantile-onset X-linked spinal muscular atrophy (ORPHA:1145, frequent)
- LMBRD2 (LMBR1 domain containing 2): developmental delay with variable neurologic and brain abnormalities (OMIM:619694, 1/10)
- KLC4 (kinesin light chain 4): early-childhood-onset neurodegeneration with retinitis pigmentosa, sensorineural hearing loss, and demyelinating peripheral neuropathy (OMIM:621129, 1/1)
- CHRNB1 (cholinergic receptor nicotinic beta 1 subunit): congenital myasthenic syndrome 2A (OMIM:616313, 1/1)
- SVIL (supervillin): myofibrillar myopathy 10 (OMIM:619040, 2/4)
- ERCC6 (ERCC excision repair 6, chromatin remodeling factor): cerebrooculofacioskeletal syndrome 1 (OMIM:214150)
- ANKLE2 (ankyrin repeat and LEM domain containing 2): microcephaly 16, primary, autosomal recessive (OMIM:616681, 1/2)
- SDHD (succinate dehydrogenase complex subunit D): Isolated succinate-CoQ reductase deficiency (ORPHA:3208, occasional)
- ERLIN2 (ER lipid raft associated 2): Recessive intellectual disability-motor dysfunction-multiple joint contractures syndrome (ORPHA:280384, frequent); Autosomal spastic paraplegia type 18 (ORPHA:209951, very frequent)

Phenotype: Knee flexion contracture
A type of knee joint contracture in which the knee is in a fixed bent (flexed) configuration such that it cannot be straightened actively or passively.
Identifier: HP:0006380
Synonyms: Flexion contracture of knees; Flexion contractures at both knees; Flexion contractures of knees; Flexion deformity of the knee; Knee flexion contractures; Knee flexion deformity
Parent terms: is a Lower-limb joint contracture; is a Knee contracture
